alanine transmembrane transporter activity (GO:0022858)
Mus musculus, miEAA, GO Annotations indirect mature

microRNAs (25):
mmu-miR-1187, mmu-miR-1198-5p, mmu-miR-136-5p, mmu-miR-149-5p, mmu-miR-17-5p, mmu-miR-19b-3p, mmu-miR-26a-5p, mmu-miR-297a-5p, mmu-miR-297b-5p, mmu-miR-297c-5p, mmu-miR-30e-5p, mmu-miR-324-3p, mmu-miR-377-3p, mmu-miR-425-5p, mmu-miR-466a-5p, mmu-miR-466d-5p, mmu-miR-466e-5p, mmu-miR-466i-5p, mmu-miR-466k, mmu-miR-466l-5p, mmu-miR-466p-5p, mmu-miR-511-3p, mmu-miR-541-5p, mmu-miR-675-3p, mmu-miR-9-5p
